Kaufman oculocerebrofacial syndrome
Homo sapiens, Rat Genome Database disease ontology annotations

A syndromic intellectual disability characterized by developmental delay, growth retardation with a small head circumference, facial dysmorphisms, and low cholesterol levels that has material basis in homozygous or compound heterozygous mutation in the UBE3B gene on chromosome 12q24.11.

Identifier: DOID:0111456
Synonyms: blepharophimosis-ptosis-intellectual disability syndrome; blepharophimosis-ptosis-mental retardation syndrome; BPIDS; BPID syndrome; KOS; oculocerebrofacial syndrome, Kaufman type
Parent terms: is a autosomal recessive disease; is a syndromic intellectual disability; is a blepharophimosis; is a microcephaly; is a syndrome; is a Facies; is a Congenital Limb Deformities
Evidence codes: EXP inferred from experiment; IAGP association of genotype and phenotype; ISS sequence or structural similarity

Genes annotated directly (1):
- UBE3B (ubiquitin protein ligase E3B): EXP from CTD PMID:28003368; IAGP from ClinVar; IAGP from OMIM; 7 more
